Organism: Homo sapiens
Source: Enrichr library Rare Diseases AutoRIF ARCHS4 Predictions
Set type: genes associated with a disease
Resource: https://amp.pharm.mssm.edu/geneshot/

Genes (200):
ABCA2, ABR, ACAP3, ACHE, ACO2, ACTR1A, ADD1, AFAP1, AGAP1, AGAP3, AKAP6, ANK2, APBB1, APLP1, APP, ARHGAP21, ARHGAP35, ARHGEF10L, ARHGEF11, ARL8A, ATN1, ATP1A3, ATP2A2, ATP6V0A1, ATP9A,
BIN1, BRSK1, CACNA2D1, CACNB1, CADM3, CADM4, CARNS1, CDC42BPB, CDC42EP4, CDK16, CELF3, CIC, CLIP2, CLIP3, CLPTM1, CLSTN3, CORO6, CRMP1, CTIF, CUEDC1, DAB2IP, DBNDD2, DCLK1, DCTN1, DGCR2,
DIP2C, DIRAS1, DLG4, DNAJB2, DNAJB5, DNAJC5, DPYSL3, DPYSL5, DUSP8, DYNC1H1, DYNC1LI2, DYNLL2, ENO2, EPB41L1, EVI5L, FAM168A, FAM168B, FAM219A, FHL1, FSCN1, GABARAPL1, GDI1, GGT7, GNAO1, GNB1,
GPC1, GPRC5B, GRINA, HDAC5, HIPK2, IGSF8, INA, IPO13, KIF1A, KIF1B, KIF1C, KIF3C, KLC1, KLC2, LDHD, LMTK3, LSS, MAOB, MAP1A, MAP2, MAP4, MAP7D1, MAPK8IP1, MAPRE3, MAPT,
MAST2, MEGF8, MFN2, MINK1, MLLT1, MPRIP, MRAS, MTCL2, MTSS2, MVB12B, MYO18A, NACAD, NACC2, NCAM1, NCOR2, NCS1, NDFIP1, NDRG2, NDRG4, NDST1, NFASC, NFE2L1, NFIC, NFIX, NGRN,
NRXN2, NSG2, NUCB1, OGDH, PACS2, PAFAH1B1, PC, PCBP4, PDE4DIP, PFKM, PHLDB1, PIP5K1C, PKD1, PKIA, PLD3, PLEKHM2, PLPPR2, PLXNA1, PLXNB3, PPFIA3, PPP2R5B, PRKACA, PRRC2B, PTMS, PTPRS,
RAB11B, RAB3A, RAB5B, RALGDS, RIPOR1, RNF187, RTL8C, RTN1, RTN2, RTN4, RUSC2, SBF1, SCAF1, SCARB2, SEMA6C, SEPTIN3, SEPTIN4, SHISA4, SLC22A17, SLC25A4, SMARCD3, SNTA1, SORT1, SPTAN1, SREBF2,
STMN4, STXBP1, SYNPO, SYT11, TAOK2, TBC1D9B, TEF, THRA, TMEM184B, TMEM63B, TNS2, TOLLIP, TOM1L2, TP53INP2, TTYH3, TUBB2A, VAT1, WBP2, YWHAG, ZBTB47, ZC3H7B, ZCCHC24, ZER1, ZMIZ1, ZNF358

Gene list: Charlie M syndrome
